absent outer hair cell stereocilia
Mus musculus (genes given as human orthologs), Harmonizome dataset MPO Gene-Phenotype Associations

complete absence of the nonmotile, actin-filled specialized microvilli (stereocilia) which are normally arrayed on cochlear outer hair cells (Mammalian Phenotype Ontology, MP_0004530)

Link: http://www.informatics.jax.org/searches/Phat.cgi?id=MP:0004530
Set type: phenotype
Association: gene-phenotype associations from phenotyping studies of knockout mice
Measurement: association by various assays depending on phenotype

Genes (8):
- ATP2B2 (ATPase plasma membrane Ca2+ transporting 2)
- CACNA1D (calcium voltage-gated channel subunit alpha1 D)
- CDH23 (cadherin related 23)
- CLDN14 (claudin 14)
- GFI1 (growth factor independent 1 transcriptional repressor)
- LOC102723475 (potassium voltage-gated channel subfamily E regulatory subunit 1B)
- MSRB3 (methionine sulfoxide reductase B3)
- POU4F3 (POU class 4 homeobox 3)
